microRNA set: Wnt Signaling Pathway and Pluripotency
Species: Mus musculus
Database: miEAA, miRPathDB WikiPathways mature

microRNAs (12):
mmu-miR-133a-3p, mmu-miR-138-5p, mmu-miR-143-3p, mmu-miR-143-5p, mmu-miR-154-5p, mmu-miR-16-5p, mmu-miR-183-5p, mmu-miR-203-5p, mmu-miR-344d-3p, mmu-miR-344e-3p, mmu-miR-410-3p, mmu-miR-544-3p
